SPT20
Saccharomyces cerevisiae, YeastEnrichr library PPI Hubs BioGRID 2018

Set type: interaction partners of the named gene

Genes (54):
ADR1 RGR1 TAF10 UBP8 TAF9 RPP2B RPP0 NGG1 TAF12 IRE1 TRA1 MPT5 SPT20 MOT1 HFI1 TDH2 GAL4 SPT8 ADA2 SPT15 NOT5 YPT1 TAF1 NAB2 HAL9
SGF29 GAL80 SUS1 RPL2A SPT7 RPL30 CMK1 SGF11 TDH3 GCN5 ASF1 RPL12A SPT10 TDH1 SPT3 MOT2 RPP2A HOG1 CLU1 CHD1 RPL14A GCN4 CCR4 SGF73 TAF6
TAF5 RCK1 YAP1 DHH1
